# GO0061029 eyelid development in camera type eye

Organism: Homo sapiens
Source: miEAA, miRWalk GO mature

microRNAs (28):
- hsa-miR-18a-3p
- hsa-miR-10b-5p
- hsa-miR-30a-5p
- hsa-miR-34a-5p
- hsa-miR-31-3p
- hsa-miR-484
- hsa-miR-671-5p
- hsa-miR-1-3p
- hsa-miR-128-3p
- hsa-miR-221-3p
- hsa-miR-214-3p
- hsa-miR-449b-5p
- hsa-miR-331-3p
- hsa-miR-92a-3p
- hsa-miR-149-5p
- hsa-miR-148b-3p
- hsa-miR-103a-3p
- hsa-miR-98-5p
- hsa-miR-122-5p
- hsa-miR-615-3p
- hsa-miR-339-5p
- hsa-miR-145-5p
- hsa-miR-449a
- hsa-miR-24-3p
- hsa-miR-324-3p
- hsa-miR-16-5p
- hsa-miR-26b-5p
- hsa-miR-320a-3p
